Organism: Schizosaccharomyces pombe
Source: PomBase single-locus phenotype annotations

Genes whose perturbation gives this phenotype (4):
- rnc1 (RNA-binding protein Rnc1): rnc1delta (deletion, transcript expression level) PMID:12931193
- cdc4 (myosin II light chain cdc4): cdc4-M1M2 (nucleotide_mutation, Not assayed or wild type, cell growth assay) PMID:19279143
- pmk1 (MAP kinase Pmk1): pmk1delta (deletion, transcript expression level) PMID:12931193
- pek1 (MAP kinase kinase Pek1): pek1-A (amino_acid_mutation, Not assayed or wild type, transcript expression level) PMID:12931193

Further genes annotated to more specific terms (1):
upf1

Phenotype: increased RNA catabolic process during vegetative growth
A cellular process phenotype observed in the vegetative growth phase of the life cycle in which the occurrence of an RNA catabolic process is increased.
Identifier: FYPO:0002138
Synonyms: increased RNA breakdown during vegetative growth; increased RNA catabolism during vegetative growth; increased RNA degradation during vegetative growth
Parent terms: is a abnormal RNA catabolic process during vegetative growth; is a increased RNA catabolic process
Child terms with annotated genes: increased RNA catabolic process during cellular response to hydrogen peroxide (1)
